MAP kinase serine/threonine phosphatase activity
Schizosaccharomyces pombe, Gene Ontology annotations

Catalysis of the reaction: MAP kinase threonine phosphate + H2O = MAP kinase threonine + phosphate and MAP kinase serine phosphate + H2O = MAP kinase serine + phosphate.

Identifier: GO:1990439
Parent terms: is a protein serine/threonine phosphatase activity; is a MAP kinase phosphatase activity
Aspect: molecular function
Evidence codes: IDA direct assay

Genes annotated directly (2):
- ptc1 (serine/threonine protein phosphatase PP2C catalytic subunit Ptc1): enables, IDA (has input sty1; part of negative regulation of stress-activated MAPK cascade) PMID:10398679; IDA (happens during cellular response to heat) PMID:8196617
- ptc3 (protein phosphatase PP2C catalytic subunit Ptc3): enables, IDA (has input sty1; part of negative regulation of stress-activated MAPK cascade) PMID:10398679
